Organism: Homo sapiens
Source: miEAA, miRTarBase mature

microRNAs (3):
hsa-miR-138-5p, hsa-miR-369-5p, hsa-miR-335-5p

microRNA set: FABP4
